Set: Neuroma
Species: Homo sapiens
Database: Harmonizome dataset DISEASES Text-mining Gene-Disease Association Evidence Scores 2025
Description: A nervous system benign neoplasm that is characterized as a nerve tissue tumor. (Human Disease Ontology, DOID_2001)
Set type: disease
Association: gene-disease associations from automated text-mining of biomedical literature
Measurement: association by text-mining

Genes (612):
NF2, NF1, CD34, SOX10, KIT, SMARCB1, LZTR1, ANO1, PRKAR1A, ENO2, CD99, CD99L2, NGF, RET, CALD1, SYP, RDX, GFAP, MSN, EZR, CD68, PDGFRA, CALB2, TP53, DCAF1,
TAC1, GDNF, AKT1, STAT6, TCHP, NCAM1, TLE1, NTRK1, SCN10A, NAB2, MEN1, LATS1, NRG1, CDKN2A, EPB41, PECAM1, SCN9A, EGFR, NGFR, MTOR, BCL2, TRAF7, TRPV1, CTNNB1, BDNF,
SSX2, PRKACB, GAP43, MBP, B3GAT1, PRKACA, EWSR1, PIK3CA, PRKACG, CEACAM5, UPRT, S100B, BRAF, SMARCE1, CHGA, NTF3, SCN3A, ERBB2, AMOT, MYOG, MDM2, PIK3CG, NES, PTEN, SDHB,
PDGFRB, PIK3CB, PIK3CD, SSX1, POMC, CNTF, SH3PXD2A, KRT7, SDHD, CLDN7, CLDN1, SST, LATS2, UCHL1, ALK, RASA1, NFIC, VGLL3, CCND1, EGR2, SCN11A, PGR, MME, ERBB3, MITF,
SAV1, PXDN, PXDNL, EGF, FGF2, MYOD1, PRX, CDK4, YAP1, OLIG2, JUN, TGFB1, TYR, SLC2A1, IDH1, FOLH1, ARTN, NTRK3, MYC, PAX3, CDC42, MYH14, SS18, SUZ12, IGF1,
CD44, SSTR2, ALB, SMARCA4, TERT, ATRX, TSC2, FN1, GNAQ, TEAD1, SRC, IL6, CDH17, SHH, NRAS, MAPK3, GAPDH, MUC4, FOS, TMEM127, TNF, KRT20, WWTR1, WT1, NTRK2,
KNG1, H3-3B, SCN8A, CDH1, CD163, NTF4, RBFOX3, PRL, KCNA2, NTSR1, AMOTL2, PTPRC, PDE11A, PCNA, IL1B, VIP, PAK1, ESR1, MAG, CAMTA1, TFE3, MAP2K1, PDPN, CASP3, SEMA3F,
MYO7A, PMP22, ATF3, GNA11, CREB3L2, PTK2, NKX2-1, FGF9, KDR, RBM5, FGF7, KRAS, FLT1, SDHC, SEMA3A, PTCH1, ARID1B, PAX8, H3C12, MET, FGF6, FGF8, FGF20, FGF4, FGF16,
FGF3, TRPA1, FGF22, SOX2, FGF18, FGF5, CREB1, FGF10, FGF17, AFP, MGMT, CDKN1B, MYEF2, KLF4, GFRA1, NEFH, AXL, H3C13, SUFU, HRAS, SDHA, H3-4, RHOA, P2RX3, H3-5,
GFER, ACTB, FUS, CD8A, AIF1, STAT3, HIF1A, PIK3C3, INS, SRY, CD274, MPZL1, MYCN, SDHAF2, ATOH1, GJB2, CRP, NPY, ARHGAP17, PXN, GAST, COQ6, MAMLD1, PDE8B, S100A1,
GAL, KRT5, COCH, KCNQ2, SOX9, DDR1, POSTN, CDKN2B, MMP2, PRKAR2B, KCNA4, GLI1, ALPK2, IGF1R, MB, PSPN, NRTN, CNTNAP1, GNB1L, KITLG, MMP9, KIAA1549, VIM, DICER1, WWC1,
TH, TG, HGF, PEX5L, IGF2, ARID1A, SPRED1, TNFRSF8, SSX4B, BIRC5, CD4, HEY2, KCNQ4, SSX4, CDH2, CANX, GAS6, LIMK2, POU3F1, RAF1, PTGS2, CNP, SOS1, CCN2, HSP90AB1,
DES, PDGFB, IDH2, TNK2, MN1, CXCR4, SSX2B, CRYBB2, SPTBN1, PTPN11, GATA3, CCNL2, CDKN2C, CDX2, ASIC3, HSP90AA1, CCN1, CD1E, CREB3L1, LIMK1, ERBB4, PTH, CD1A, ATP4A, PRKX,
PPP1R12A, CD1B, SLC26A4, VGLL4, KLK3, TRPM8, FGFR1, SCN1A, ATP12A, PATJ, POU5F1, CCL2, IL10, NEU2, GNAS, ITGB1, TYRO3, BRCA1, STK11, MOB1B, USP6, IFNG, LGALS3, CR2, ABCA2,
RPS6KB1, PPP1R14A, CFL2, HSPA4, STK3, CDK6, RASSF1, CD1C, THY1, NKX2-2, KRT19, MLH1, AMOTL1, CDC27, SCN5A, TSC1, FOXD3, CFL1, HDAC9, L1CAM, FH, NOTCH1, ABL1, FOXO1, MAML3,
ERBIN, ENG, MUTYH, CHEK2, MSH2, MOB1A, FGF1, PMS2, BANF1, EZH2, SCARF2, BMP4, CD1D, CSF1R, H3-3A, NFKB1, TP73, KRT8, SMARCA2, SOX11, DNTT, GJB1, MSH6, OTOF, CMBL,
HMGA2, TRPV4, TMPRSS3, EPB41L3, SMARCC2, SDC1, STK4, ATM, GRB2, PMP2, OPRM1, PAX7, DNAH8, CUL3, TMC1, PRKCQ, SNAI1, CDH19, SEMA3D, IL1A, POU4F3, SERPINA3, FABP7, KCNQ5, POLR2A,
LAMA2, PTGDS, CX3CL1, INSM1, PARP1, CR1, FKBP4, ETV6, EPAS1, OLIG1, CASP9, DGCR8, ANK3, KCNA1, RAD54B, SMARCC1, ANKRD1, SMO, CD63, GSK3B, CCK, DDB1, CRYM, PPY, TGFA,
CXCL12, SMAD4, MAX, CHD9, CSF1, AR, CD79A, MLANA, COPS9, MUC1, PDLIM2, NCOA2, PTN, SATB2, KRT18, KCNA3, ROS1, AIP, FSBP, CAV1, COL1A1, SERPINA1, SIRAL1, SEMA3B, PLP1,
IL34, KCNS1, SNAI2, CXCR6, AP1B1, PTCH2, TAOK1, CABP7, DCLK3, REN, IL2, USP8, ANXA5, SSTR5, BMP2, MIB1, GSDMD, TEAD4, PRKAR1B, TUBB3, SPP1, GAN, PGM1, CCNB3, AGAP2,
ZNF444, VGLL1, ITK, MRGPRD, AREG, TP63, GFRA4, CDC73, BRCA2, EIF4A2, CDKN3, NFIB, S100A6, CDKN1A, SLC1A6, PIEZO2, CHD7, KRIT1, PRKAR2A, BAX, ATF1, CXCL8, SCRIB, CASP1, FLT4,
FGF13, MMP14, ILK, ARID2, KCNA6, EIF2AK3, SCN2A, TTR, LIF, ZNRF3, NFASC, CIAO3, CUL4A, KCNQ3, RNMT, BRD4, GAS2L1, GJB6, CDK2, PTPN14, PMEL, CD5, MYB, TBX19, NANOG,
GCG, FOXM1, NRG2, CRB3, PROM1, ADGRG6, SNCA, FAT1, RHEB, ZEB1, THBS1, MKI67, VWF, PLAG1, PAK2, AURKA, GNRH1, TIMP3, EPHA2, VHL, SIGMAR1, BCL6, CASP8, RASL10A, KDM5C,
EZHIP, NCMAP, DROSHA, VCL, ACE, PBRM1, KRT76, ZNF850, SLC17A8, FRMD6, MERTK, MYH9, F2, PDYN, MCAM, SPN, TIMP1, EPHA1, CTLA4, DDTL, GPT, NEFL, CXCL16, AXIN1, SSTR1,
PLK1, RAP2A, RB1, TACR1, VGLL2, BECN1, SCHIP1, ACR, FLNA, HDAC1, ITGA6, OR2AT4
